Relations of Homo sapiens SRR in MSigDB transcription factor motif sets, through Pathway Commons

SRR has its expression controlled by AHR; ETS2; HMGA1; NRF1; PITX2; RFX1; SP1.